# Ganglioside GD1b (d18:1/18:1(11Z))

Organism: Homo sapiens
Source: Harmonizome dataset HMDB Metabolites of Enzymes
Set type: metabolite
Association: protein-metabolite associations by manual literature curation
Measurement: association by literature curation

Genes (39):
CD1C PIGH PIGT PLEKHA8 GPAA1 PIGS CD1E PIGZ PIGU GLTPD2 PIGY LBP PIGB NPC2 CPTP PIGO PIGP PIGF PIGV PIGA GM2A PIGC B3GNT5 PIGX PIGQ
PIGG PIGW B3GALT5 GLTP PIGL CD1D PIGK CD1B PIGN PIGM GBGT1 PLEKHA8P1 CD1A GBA2

Link: http://www.hmdb.ca/metabolites/HMDB11826
